# Cholangiocyte, Liver

Organism: Mus musculus
Source: CellMarker 2.0
Tissue: Liver
Condition: normal

Marker genes (8):
- Krt7 (keratin 7): experiment (PMID 33866021)
- Muc1 (mucin 1, transmembrane): experiment (PMID 33866021)
- Sox9 (SRY (sex determining region Y)-box 9): experiment (PMID 34433966)
- St14 (suppression of tumorigenicity 14 (colon carcinoma)): experiment (PMID 33866021)
- Spp1 (secreted phosphoprotein 1): experiment (PMID 34857782)
- Cftr (CF transmembrane conductance regulator): experiment (PMID 32553668)
- Krt19 (keratin 19): experiment (PMID 33866021)
- Pkhd1 (polycystic kidney and hepatic disease 1): experiment (PMID 32791302)

Cell Ontology: CL:1000488
Papers: Beta-amyloid deposition around hepatic bile ducts is a novel pathobiological and diagnostic feature of biliary atresia. Journal of hepatology 2020 (PMID 32553668) | Single-Nuclei RNA Sequencing Assessment of the Hepatic Effects of 2,3,7,8-Tetrachlorodibenzo-p-dioxin. Cellular and molecular gastroenterology and hepatology 2020 (PMID 32791302) | Perivenous Stellate Cells Are the Main Source of Myofibroblasts and Cancer-Associated Fibroblasts Formed After Chronic Liver Injuries. Hepatology (Baltimore, Md.) 2021 (PMID 33817801) | Loss of Claudin-3 Impairs Hepatic Metabolism, Biliary Barrier Function, and Cell Proliferation in the Murine Liver. Cellular and molecular gastroenterology and hepatology 2021 (PMID 33866021) | Quantitative lineage analysis identifies a hepato-pancreato-biliary progenitor niche . Nature 2021 (PMID 34433966) | Spatial Transcriptomics to define transcriptional patterns of zonation and structural components in the mouse liver. Nature communications 2021 (PMID 34857782)
